Organism: Homo sapiens
Source: ChEA3, ARCHS4 co-expression library
Content: the 300 genes whose expression follows the factor's most closely across public RNA-seq samples

Co-expressed genes (300):
ATN1, BTBD2, LRP3, PALM, MTSS2, PIP5K1C, DVL1, SLC25A23, BRSK1, DAB2IP, SYNPO, DNAJB2, CTXN1, MAPK8IP1, ZBTB47, NLGN2, MLLT1, MEGF8, GDI1, TLE5, ADGRL1, KIF1C, CALM3, NFIX, NCS1,
EVI5L, GIT1, TOM1L2, ASPNAT, MAP7D1, THRA, ACAP3, CLSTN1, MAP3K10, LRRC4B, DLG4, PRKACA, PLEKHM2, ZC3H7B, STMN3, KLC2, CTIF, SCAF1, CIC, MAPK8IP3, PKD1, NFE2L1, ARHGEF25, FBXL19, CEP170B,
CA11, PACS2, LYNX1, CLIP3, NYAP1, B4GALT2, LZTS2, MAPRE3, CPLX1, PSD, LMTK3, SBF1, B4GALNT4, PIK3R2, PTMS, MAP4, ADGRB2, CDC42BPB, PRKAR1B, CENPB, NRXN2, DDN, DIRAS1, NSMF, SCAMP5,
FAM219A, RNF187, CLIP2, SYN1, KIF1A, MAPK11, ZNF865, DYNLL2, KIFC2, PTPA, NDRG2, SNCB, RAB11FIP3, GSK3A, BRSK2, CTDNEP1, FXYD1, MAPK8IP2, EEF1A2, SPEG, PPP1R12C, SORBS3, TPPP, DNM1, PACSIN1,
PRR12, RTN2, CEND1, SHISA4, SNPH, HCN2, SNTA1, CACNB1, CACNG7, IQSEC2, TNS2, WIZ, CLSTN3, PPFIA3, RAB11B, NFIC, AGAP3, EPN1, SEMA6C, PDZD4, MAP2K2, DCTN1, TAOK2, DUSP8, KCNJ4,
PTOV1, FAIM2, GNB1, ATP1A3, CNTNAP1, KCNQ2, PHYHIP, JPH3, NELFB, SKI, ARHGEF17, PINK1, ITPK1, CD81, GPC1, MGAT5B, GNA11, SEPTIN5, KNDC1, VEGFB, ZDHHC8, TNPO2, ATP13A2, FBXL16, CADM4,
MXD4, TEF, SGSM2, WNK2, MIB2, ABR, GRIN1, NCDN, ATP6V0C, NCOR2, ZER1, FAM171A2, ZNF219, MAST2, GRINA, PNMA8B, ATXN7L3, RNF208, OLFM2, DAPK3, ABCA2, MINK1, BCL2L2, BCAR1, CAMK2A,
KCNJ9, TMEM151B, ZMIZ2, NHERF2, CRTC1, ZCCHC24, PTPN23, LGI3, PIANP, FAM131B, KCTD17, FBRSL1, TNK2, SHC2, NUCB1, PPP2R5B, RIMS4, IRF2BP1, EPB41L1, CCDC106, JPH4, SH3GL1, SV2A, MARK4, ZNF768,
CPLX2, RTL8C, LLGL1, PDXP, DGKZ, CAMTA2, SCRIB, TSPAN9, OBSL1, TTBK1, SLC2A4RG, B3GAT1, GNAO1, SELENON, APP, TMEM259, UNC5A, APLP1, DLGAP4, CASKIN2, HSPB6, TMEM184B, STX1B, GPSM1, INTS1,
NGEF, RAB3A, CASKIN1, SYNGR1, ADD1, KIF5A, RUSC2, BAG6, AKT1S1, SLC17A7, LINGO1, IQSEC3, RIMS3, GABBR1, HDAC5, NACC1, S100A1, TMEM132A, SPTBN2, CDK18, CAPNS1, IGSF8, SCN1B, CDK16, RUNDC3A,
ZNF853, NEURL4, ADGRB1, SLC25A22, PPP1R9B, UBE2M, NDRG4, GIPC1, ZBTB4, LAMB2, SREBF2, MT-ND3, GDF1, CD99L2, BOK, RAB6B, PPDPF, CADM3, MTA1, CDK5R2, MAPT, SH3GLB2, SEZ6L2, SNRNP70, TRIM8,
HS6ST1, PRKCSH, ARF3, CAMK2B, PRR36, MPRIP, FSCN1, FAM163B, KIF3C, ABHD8, MAP1A, INF2, STRN4, LTBP3, REEP2, LRRC20, PAQR6, SYNGAP1, ACO2, TMEM59L, MTURN, APBB1, ULK1, DTX3, ASPHD1

Transcription factor: ZNF358 (zinc finger protein 358)
